vegetative growth: abnormal
Saccharomyces cerevisiae S288C, Saccharomyces Genome Database phenotype annotations

Growth under standard culture conditions (liquid or solid media).

Genes whose perturbation gives this phenotype (160):
- ACS1: null, classical genetics, extended lag phase observed in minimal medium with either glucose, ethaonl, or acetate as carbon sou PMID:7649171
- ADE1: null, systematic mutation set, decreased growth rate of newly germinated spores PMID:12432101
- AIM10: null, systematic mutation set, decreased growth rate of newly germinated spores PMID:12432101
- AIM26: null, systematic mutation set, decreased growth rate of newly germinated spores PMID:12432101
- AKL1: null, systematic mutation set, decreased growth rate of newly germinated spores PMID:12432101
- ALG3: null, systematic mutation set, decreased growth rate of newly germinated spores PMID:12432101
- ARG3: null, systematic mutation set, decreased growth rate of newly germinated spores PMID:12432101
- ARO2 (bifunctional chorismate synthase/riboflavin reductase): null, systematic mutation set, decreased growth rate of newly germinated spores PMID:12432101
- ARP1: null, systematic mutation set, decreased growth rate of newly germinated spores PMID:12432101
- ATG21: null, systematic mutation set, decreased growth rate of newly germinated spores PMID:12432101
- ATG29: null, systematic mutation set, decreased growth rate of newly germinated spores PMID:12432101
- AZF1: null, systematic mutation set, decreased growth rate of newly germinated spores PMID:12432101; null, classical genetics, glucose, shortened lag phase and reaches log phase more quickly than wt PMID:34019539; reduction of function, classical genetics, glucose, shortened lag phase compared to wt but not as short as observed in the null mutant PMID:34019539
- BCK1: null, systematic mutation set, decreased growth rate of newly germinated spores PMID:12432101
- BST1: null, systematic mutation set, decreased growth rate of newly germinated spores PMID:12432101
- CRR1: null, systematic mutation set, decreased growth rate of newly germinated spores PMID:12432101
- CSF1: null, systematic mutation set, decreased growth rate of newly germinated spores PMID:12432101
- CSM1: null, systematic mutation set, decreased growth rate of newly germinated spores PMID:12432101
- CST9: null, systematic mutation set, decreased growth rate of newly germinated spores PMID:12432101
- CTF8: null, systematic mutation set, decreased growth rate of newly germinated spores PMID:12432101
- CTS2: null, systematic mutation set, decreased growth rate of newly germinated spores PMID:12432101
- CUE1: null, systematic mutation set, decreased growth rate of newly germinated spores PMID:12432101
- DAL82: null, systematic mutation set, decreased growth rate of newly germinated spores PMID:12432101
- DCC1: null, systematic mutation set, decreased growth rate of newly germinated spores PMID:12432101
- DFG5: null, systematic mutation set, decreased growth rate of newly germinated spores PMID:12432101
- DFP4: null, systematic mutation set, decreased growth rate of newly germinated spores PMID:12432101
- DIG1: null, systematic mutation set, decreased growth rate of newly germinated spores PMID:12432101
- EMA17: null, systematic mutation set, decreased growth rate of newly germinated spores PMID:12432101
- ERG3 (C-5 sterol desaturase): null, systematic mutation set, decreased growth rate of newly germinated spores PMID:12432101
- FAR1: null, systematic mutation set, decreased growth rate of newly germinated spores PMID:12432101
- FBP26: null, systematic mutation set, decreased growth rate of newly germinated spores PMID:12432101
- FIS1: null, systematic mutation set, decreased growth rate of newly germinated spores PMID:12432101
- FPR1 (peptidylprolyl isomerase FPR1): null, systematic mutation set, decreased growth rate of newly germinated spores PMID:12432101
- GAL80: null, systematic mutation set, decreased growth rate of newly germinated spores PMID:12432101
- GAS2 (1,3-beta-glucanosyltransferase): null, systematic mutation set, decreased growth rate of newly germinated spores PMID:12432101
- GCV2: null, systematic mutation set, decreased growth rate of newly germinated spores PMID:12432101
- GIS1: null, systematic mutation set, decreased growth rate of newly germinated spores PMID:12432101
- GLC3: null, systematic mutation set, decreased growth rate of newly germinated spores PMID:12432101
- GPM2: null, systematic mutation set, decreased growth rate of newly germinated spores PMID:12432101
- GSC2: null, systematic mutation set, decreased growth rate of newly germinated spores PMID:12432101
- GVP36: null, systematic mutation set, decreased growth rate of newly germinated spores PMID:12432101
- HAL9: null, systematic mutation set, decreased growth rate of newly germinated spores PMID:12432101
- HOP1: null, systematic mutation set, decreased growth rate of newly germinated spores PMID:12432101
- HSL7: null, systematic mutation set, decreased growth rate of newly germinated spores PMID:12432101
- IDS2: null, systematic mutation set, decreased growth rate of newly germinated spores PMID:12432101
- IMP1: null, systematic mutation set, decreased growth rate of newly germinated spores PMID:12432101
- IMP21: null, systematic mutation set, decreased growth rate of newly germinated spores PMID:12432101
- JEM1: null, systematic mutation set, decreased growth rate of newly germinated spores PMID:12432101
- JNM1: null, systematic mutation set, decreased growth rate of newly germinated spores PMID:12432101
- KAR9: null, systematic mutation set, decreased growth rate of newly germinated spores PMID:12432101
- KCH1: null, systematic mutation set, decreased growth rate of newly germinated spores PMID:12432101
- LAS21: null, systematic mutation set, decreased growth rate of newly germinated spores PMID:12432101
- LRS4: null, systematic mutation set, decreased growth rate of newly germinated spores PMID:12432101
- LSM1: null, systematic mutation set, decreased growth rate of newly germinated spores PMID:12432101
- LSM7 (Sm-like protein LSM7): null, systematic mutation set, decreased growth rate of newly germinated spores PMID:12432101
- MAK10: null, systematic mutation set, decreased growth rate of newly germinated spores PMID:12432101
- MAM1: null, systematic mutation set, decreased growth rate of newly germinated spores PMID:12432101
- MCK1: null, systematic mutation set, decreased growth rate of newly germinated spores PMID:12432101
- MEI4: null, systematic mutation set, decreased growth rate of newly germinated spores PMID:12432101
- MEI5 (Mei5p): null, systematic mutation set, decreased growth rate of newly germinated spores PMID:12432101
- MEK1: null, systematic mutation set, decreased growth rate of newly germinated spores PMID:12432101
- MET32 (Met32p): null, systematic mutation set, decreased growth rate of newly germinated spores PMID:12432101
- MIP1: null, systematic mutation set, decreased growth rate of newly germinated spores PMID:12432101
- MIR1 (Mir1p): null, systematic mutation set, decreased growth rate of newly germinated spores PMID:12432101
- MRPL13: null, systematic mutation set, decreased growth rate of newly germinated spores PMID:12432101
- MRPL32: null, systematic mutation set, decreased growth rate of newly germinated spores PMID:12432101
- MRX15: null, systematic mutation set, decreased growth rate of newly germinated spores PMID:12432101
- MRX19: null, systematic mutation set, decreased growth rate of newly germinated spores PMID:12432101
- MSH4: null, systematic mutation set, decreased growth rate of newly germinated spores PMID:12432101
- MTC4 (Mtc4p): null, systematic mutation set, decreased growth rate of newly germinated spores PMID:12432101
- MTC6: null, systematic mutation set, decreased growth rate of newly germinated spores PMID:12432101
- MUD1: null, systematic mutation set, decreased growth rate of newly germinated spores PMID:12432101
- MYO1: null, classical genetics, haploid segregants formed colonies of variable size PMID:9732290
- NAB6: null, systematic mutation set, decreased growth rate of newly germinated spores PMID:12432101
- NFU1: null, systematic mutation set, decreased growth rate of newly germinated spores PMID:12432101
- NNK1: null, systematic mutation set, decreased growth rate of newly germinated spores PMID:12432101
- NOP6: null, systematic mutation set, decreased growth rate of newly germinated spores PMID:12432101
- OPI3: null, systematic mutation set, decreased growth rate of newly germinated spores PMID:12432101
- OYE2: null, systematic mutation set, decreased growth rate of newly germinated spores PMID:12432101
- PAP2: null, systematic mutation set, decreased growth rate of newly germinated spores PMID:12432101
- PAT1 (deadenylation-dependent mRNA-decapping factor PAT1): null, systematic mutation set, decreased growth rate of newly germinated spores PMID:12432101
- PEP4: null, systematic mutation set, decreased growth rate of newly germinated spores PMID:12432101
- PEP8: null, systematic mutation set, decreased growth rate of newly germinated spores PMID:12432101
- PEX13: null, systematic mutation set, decreased growth rate of newly germinated spores PMID:12432101
- PEX4: null, systematic mutation set, decreased growth rate of newly germinated spores PMID:12432101
- PEX5: null, systematic mutation set, decreased growth rate of newly germinated spores PMID:12432101
- PFD1: null, systematic mutation set, decreased growth rate of newly germinated spores PMID:12432101
- PIM1: null, systematic mutation set, decreased growth rate of newly germinated spores PMID:12432101
- PIN2: null, systematic mutation set, decreased growth rate of newly germinated spores PMID:12432101
- PMA2: null, systematic mutation set, decreased growth rate of newly germinated spores PMID:12432101
- POT1 (acetyl-CoA C-acyltransferase): null, systematic mutation set, decreased growth rate of newly germinated spores PMID:12432101
- PSY1: null, systematic mutation set, decreased growth rate of newly germinated spores PMID:12432101
- PSY4: null, systematic mutation set, decreased growth rate of newly germinated spores PMID:12432101
- PTC1: null, systematic mutation set, decreased growth rate of newly germinated spores PMID:12432101
- PXP2: null, systematic mutation set, decreased growth rate of newly germinated spores PMID:12432101
- RAD55: null, systematic mutation set, decreased growth rate of newly germinated spores PMID:12432101
- RAD57: null, systematic mutation set, decreased growth rate of newly germinated spores PMID:12432101
- REC102: null, systematic mutation set, decreased growth rate of newly germinated spores PMID:12432101
- REC104: null, systematic mutation set, decreased growth rate of newly germinated spores PMID:12432101
- REC107: null, systematic mutation set, decreased growth rate of newly germinated spores PMID:12432101
- REC114: null, systematic mutation set, decreased growth rate of newly germinated spores PMID:12432101
- RED1: null, systematic mutation set, decreased growth rate of newly germinated spores PMID:12432101
- RMD1: null, systematic mutation set, decreased growth rate of newly germinated spores PMID:12432101
- RPE1 (ribulose-phosphate 3-epimerase RPE1): null, systematic mutation set, decreased growth rate of newly germinated spores PMID:12432101
- RPL20A: null, systematic mutation set, decreased growth rate of newly germinated spores PMID:12432101
- RPS12: null, systematic mutation set, decreased growth rate of newly germinated spores PMID:12432101
- RRT8: null, systematic mutation set, decreased growth rate of newly germinated spores PMID:12432101
- RSM22: null, systematic mutation set, decreased growth rate of newly germinated spores PMID:12432101
- RTS1 (protein phosphatase 2A regulatory subunit RTS1): null, systematic mutation set, decreased growth rate of newly germinated spores PMID:12432101
- SAK1: null, systematic mutation set, decreased growth rate of newly germinated spores PMID:12432101
- SEC66: null, systematic mutation set, decreased growth rate of newly germinated spores PMID:12432101
- SED4: null, systematic mutation set, decreased growth rate of newly germinated spores PMID:12432101
- SFC1: null, systematic mutation set, decreased growth rate of newly germinated spores PMID:12432101
- SHE1: null, systematic mutation set, decreased growth rate of newly germinated spores PMID:12432101
- SKI8: null, systematic mutation set, decreased growth rate of newly germinated spores PMID:12432101
- SLI15: null, systematic mutation set, decreased growth rate of newly germinated spores PMID:12432101
- SLT2: null, systematic mutation set, decreased growth rate of newly germinated spores PMID:12432101
- SMF3: null, systematic mutation set, decreased growth rate of newly germinated spores PMID:12432101
- SMT1: null, systematic mutation set, decreased growth rate of newly germinated spores PMID:12432101
- SOH1: null, systematic mutation set, decreased growth rate of newly germinated spores PMID:12432101
- SOP4: null, systematic mutation set, decreased growth rate of newly germinated spores PMID:12432101
- SPO11: null, systematic mutation set, decreased growth rate of newly germinated spores PMID:12432101
- SPO22: null, systematic mutation set, decreased growth rate of newly germinated spores PMID:12432101
- SRF1: null, systematic mutation set, decreased growth rate of newly germinated spores PMID:12432101
- SSD1: null, systematic mutation set, decreased growth rate of newly germinated spores PMID:12432101
- SST2: null, systematic mutation set, decreased growth rate of newly germinated spores PMID:12432101
- STE20: null, systematic mutation set, decreased growth rate of newly germinated spores PMID:12432101
- STE50: null, systematic mutation set, decreased growth rate of newly germinated spores PMID:12432101
- TCO89: null, systematic mutation set, decreased growth rate of newly germinated spores PMID:12432101
- TLG2: null, systematic mutation set, decreased growth rate of newly germinated spores PMID:12432101
- TOM5: null, systematic mutation set, decreased growth rate of newly germinated spores PMID:12432101
- TOM7: null, systematic mutation set, decreased growth rate of newly germinated spores PMID:12432101
- TRM9: null, systematic mutation set, decreased growth rate of newly germinated spores PMID:12432101
- UBP6: null, systematic mutation set, decreased growth rate of newly germinated spores PMID:12432101
- UBX2: null, systematic mutation set, decreased growth rate of newly germinated spores PMID:12432101
- VOA1: null, systematic mutation set, decreased growth rate of newly germinated spores PMID:12432101
- VPS30: null, systematic mutation set, decreased growth rate of newly germinated spores PMID:12432101
- VPS35: null, systematic mutation set, decreased growth rate of newly germinated spores PMID:12432101
- VPS38: null, systematic mutation set, decreased growth rate of newly germinated spores PMID:12432101
- VPS69: null, systematic mutation set, decreased growth rate of newly germinated spores PMID:12432101
- VPS75 (Vps75p): null, systematic mutation set, decreased growth rate of newly germinated spores PMID:12432101
- VTC1 (Vtc1p): null, systematic mutation set, decreased growth rate of newly germinated spores PMID:12432101
- WHI2: null, systematic mutation set, decreased growth rate of newly germinated spores PMID:12432101
- WSC2: null, systematic mutation set, decreased growth rate of newly germinated spores PMID:12432101
- XBP1: null, systematic mutation set, decreased growth rate of newly germinated spores PMID:12432101
- YAK1: null, systematic mutation set, decreased growth rate of newly germinated spores PMID:12432101
- YAP3 (Yap3p): null, systematic mutation set, decreased growth rate of newly germinated spores PMID:12432101
- YBL083C: null, systematic mutation set, decreased growth rate of newly germinated spores PMID:12432101
- YBR027C: null, systematic mutation set, decreased growth rate of newly germinated spores PMID:12432101
- YCK3: null, systematic mutation set, decreased growth rate of newly germinated spores PMID:12432101
- YDR442W: null, systematic mutation set, decreased growth rate of newly germinated spores PMID:12432101
- YGL214W: null, systematic mutation set, decreased growth rate of newly germinated spores PMID:12432101
- YIM1 (Yim1p): null, systematic mutation set, decreased growth rate of newly germinated spores PMID:12432101
- YJR018W: null, systematic mutation set, decreased growth rate of newly germinated spores PMID:12432101
- YJR142W: null, systematic mutation set, decreased growth rate of newly germinated spores PMID:12432101
- YKL033W-A (haloacid dehalogenase superfamily protein): null, systematic mutation set, decreased growth rate of newly germinated spores PMID:12432101
- YLL032C (uncharacterized protein): null, systematic mutation set, decreased growth rate of newly germinated spores PMID:12432101
- YLR358C: null, systematic mutation set, decreased growth rate of newly germinated spores PMID:12432101
- YML012C-A: null, systematic mutation set, decreased growth rate of newly germinated spores PMID:12432101
- YMR306C-A: null, systematic mutation set, decreased growth rate of newly germinated spores PMID:12432101
- YSP2: null, systematic mutation set, decreased growth rate of newly germinated spores PMID:12432101
